# ZNF391 (zinc finger protein 391)

Organism: Homo sapiens
Source: ChEA3 tissue library, breast
Content: genes co-expressed with the factor in samples of this tissue

Co-expressed genes (300):
RP11-443I9.1, YIPF5, CTD-2206N4.4, PRKD3, ZNF454, RNF8, TIMM21, PGA3, CD5, ZNF343, ADAM24P, ZNF426, NKAPD1, PM20D2, TTLL2, RP11-471B18.1, SEH1L, HS3ST6, TMPRSS11BNL, PGA4, SKA1, GFY, RGP1, RP11-810P12.1, AC012362.3,
DDX18P6, COA7, RPSAP17, RP11-407N8.4, OR52P2P, CEACAMP11, PPIAP19, OR9I2P, OR51P1P, RP13-34L8.7, FAM86B3P, CTC-431G16.3, TRBV22-1, KCNJ9, TUBB2B, CHCHD4P3, RADIL, SLC16A1P1, ZNF230, ST13P5, SUB1P2, CLK4, RFK, RP11-51L5.4, IFNNP,
CH17-8C20.4, RP11-431K24.2, RP11-645C24.4, AC114755.4, CCDC198, AC009500.2, MTCO3P41, FLG2, RP11-435I10.6, YWHABP1, RP11-451O13.1, DNM1P49, RP11-350G8.4, OR5D16, OR7E1P, RP11-467J12.2, RPSAP62, ALG1L13P, CSNK2A2, OR4F1P, CEACAMP10, TSR1, FEN1P1, RP11-260N14.1, CSPG4P5,
ZNHIT6, SNRPGP3, RP11-126F18.2, RP11-335E14.1, OR10A2, HTR1D, SIGLEC18P, HMGB3P19, TPK1, MTATP6P21, AC138647.1, RP11-241I20.1, NRBF2P4, RP11-2L13.1, TRIM6, OR7E15P, RPL21P112, RP11-347J14.4, MFRP, RP11-347C12.8, AL022344.2, CTD-2197M16.1, LMAN1L, ZNF256, FTLP5,
MARK2P13, DUSP5P2, WFDC13, RP11-121C6.4, PDE6C, IGHV3-50, SEC24B, HLA-DPA3, CTD-2007F2.1, KLF17P2, CYP4A26P, KCNQ2, PCNAP1, OR2N1P, RP11-57A19.4, NOM1, RPL26P34, CENPVL1, RP11-141O19.1, TGM4, RFXAP, RPL22P19, QSER1, RYR1, NOS2P1,
RP13-75G22.1, AP000436.4, OR2L3, CNOT4P1, OR5B19P, RP11-146P2.1, RP11-325P15.1, RP3-384D21.2, PANX3, RP5-965K10.3, HNRNPCL3, YEATS2, ZNF136, MLIP, CBX3P2, AC013442.1, LL22NC03-84E4.13, MTCO3P35, ERI1, WBP1LP10, RP11-462H3.2, RLBP1, CHAMP1, TAS2R5, GOLGA8R,
DUX4L7, SERPINB11, ENPP7P13, PRKG2, RP11-19P22.6, AC138517.6, SEPTIN14, CYP3A7-CYP3A51P, PNO1, GOLM2P1, PTCD2, CKAP2L, TAS2R42, RP11-158N24.1, RP11-353J17.3, CYP4F24P, AGPAT4, CUL1P1, CTD-2555K7.1, RP11-378I6.2, RP11-72M10.8, IFNL4P1, IGHVII-26-2, TPTE2P3, RP11-666O2.1,
TRIM50, BANF2, RP11-547L9.1, RP1-182O16.2, RP11-885B4.2, RP11-822E23.5, MIOXP1, NKRF, AC092106.2, GCNT2, RPS2P2, AC004076.7, CNOT6, OR11H6, MTATP6P22, GINS3, IGLV3-26, SCP2D1, CHRND, OTOL1, RPSAP55, RP11-318G8.2, RP11-444K7.8, RP11-822E23.4, NDUFAF5,
USP17L27, USP17L28, USP17L29, USP17L30, ZNF502, RP11-560L11.1, DDX18, PNMA2, RPL29P30, CHCHD2P5, RPL7P28, RP1-43O17.2, FABP2, ZNF569, COPS8P2, RP11-495P10.9, AC005682.6, JRKL, RSL24D1P8, CST11, IGLV3-13, DEFB107A, ZFP42, GSTM4, TLX1,
TATDN3, RP11-19P22.2, RP11-697E2.12, USP17L24, USP17L25, USP17L26, RP11-746P2.3, PGLYRP4, RPS6P23, AC012454.4, IGHVIII-26-1, CLEC1A, PRR23A, BNIP3P29, RNMT, SRR, CHEK1, RBMX2P3, SLC25A26, RP11-643N23.1, OR7E35P, UTP25, EI24P1, RP11-736K12.1, ZNF557,
RPL31P47, CARM1LP, TMEM114, HIPK4, RP11-451H23.2, OR10AC1, LL22NC03-24A12.9, SLC9A6, CH17-164J11.1, RPL7P45, BSNDP4, CRIP1P2, RPSAP75, SLC7A5P1, APELA, RP11-438P9.2, RP11-453D21.1, RP13-580B18.1, IFNA17, BUD31P1, BIN1, CCDC138, RP11-520H14.1, TAS2R4, SGTB,
TLCD5, PHF6, VWC2, CRIP1P4, FOXN3P1, MARS2, AP000403.3, GS1-111G14.1, ZNF81, PTPN20, RP11-1114A5.6, RBM7, XKR5, CCDC38, LHX3, RMI1, RSL24D1P11, METTL5, RP1-3E10.2, STIL, HMGN1P4, FSCB, PPARGC1B, RP11-219H23.1, ADAM6
